Organism: Gallus gallus
Source: Gene Ontology annotations
Aspect: molecular function
Evidence codes: IEA electronic annotation

Genes annotated directly: enables, IEA (4):
- CCR9
- ACKR3
- ACKR4
- A0A8V1AJP1

Further genes annotated to more specific terms (14):
A0A8V0ZI85 CCR2 CCR4 CCR5 CCR8L CXCR4 CXCR5 CXCRL GPR182 ITGA4 ITGAV ITGB1 ITGB3 XCR1

GO term: chemokine binding
Binding to a chemokine. Chemokines are a family of small chemotactic cytokines; their name is derived from their ability to induce directed chemotaxis in nearby responsive cells. All chemokines possess a number of conserved cysteine residues involved in intramolecular disulfide bond formation. Some chemokines are considered pro-inflammatory and can be induced during an immune response to recruit cells of the immune system to a site of infection, while others are considered homeostatic and are involved in controlling the migration of cells during normal processes of tissue maintenance or development. Chemokines are found in all vertebrates, some viruses and some bacteria.
Identifier: GO:0019956
Parent terms: is a cytokine binding
Child terms with annotated genes: C-C chemokine binding (12); C-X-C chemokine binding (2); C-X3-C chemokine binding (4)
